Organism: Arabidopsis thaliana
Source: Gene Ontology annotations
Aspect: molecular function
Evidence codes: IBA biological aspect of ancestor; IEA electronic annotation

Genes annotated directly (1):
- AT5G10920 (L-Aspartase-like family protein): enables, IEA; IBA

GO term: argininosuccinate lyase activity
Catalysis of the reaction: N-(L-arginino)succinate = fumarate + L-arginine.
Identifier: GO:0004056
Parent terms: is a amidine-lyase activity
